CDK15
Homo sapiens, miEAA, miRTarBase mature

microRNAs (19):
- hsa-miR-6834-5p
- hsa-miR-574-5p
- hsa-miR-644a
- hsa-miR-147a
- hsa-miR-876-3p
- hsa-miR-6782-5p
- hsa-miR-6734-5p
- hsa-miR-3650
- hsa-miR-1914-3p
- hsa-miR-6738-5p
- hsa-miR-3184-5p
- hsa-miR-6747-5p
- hsa-miR-5194
- hsa-miR-3911
- hsa-miR-323a-5p
- hsa-miR-6867-5p
- hsa-miR-4455
- hsa-miR-1226-5p
- hsa-miR-423-5p
